# 'de novo' AMP biosynthetic process

Organism: Canis lupus familiaris
Source: Gene Ontology annotations
Aspect: biological process
Evidence codes: IBA biological aspect of ancestor; IEA electronic annotation

The chemical reactions and pathways resulting in the formation of adenosine monophosphate (AMP) from inosine 5'-monophosphate (IMP).

Genes annotated directly (3):
- ADSL (adenylosuccinate lyase): involved in, IBA; IEA
- ADSS2 (adenylosuccinate synthase 2): involved in, IBA; IEA
- ADSS1 (adenylosuccinate synthase 1): involved in, IBA; IEA

Genes annotated directly: involved in, IEA (4):
ATIC, GART, PFAS, PPAT

Identifier: GO:0044208
Parent terms: is a AMP biosynthetic process
